Organism: Mus musculus
Source: Alliance of Genome Resources disease annotations
Evidence codes: IEA electronic annotation

Associated genes (1):
- Gnptg: implicated via orthology, IEA based on GNPTG (Hsa)

Disease: mucolipidosis III gamma
A mucolipidosis that is characterized by short stature, skeletal abnormalities, cardiomegaly, and developmental delay and that has material basis in homozygous or compound heterozygous mutation in the GNPTG gene, which encodes the gamma subunit of N-acetylglucosamine-1-phosphotransferase, on chromosome 16p13.
Identifier: DOID:0080678
Synonyms: GNPTG-MUCOLIPIDOSIS; ML IIIC; ML III gamma; mucolipidosis IIIC; mucolipidosis III, complementation group C; mucolipidosis III, Iranian variant form
Parent terms: is a autosomal recessive disease; is a mucolipidosis; is a glycoproteinosis
